PD194291
Homo sapiens, Probes & Drugs

Targets (6):
- PRSS1 (serine protease 1): biochemical pActivity 6.77
- TPSAB1 (tryptase alpha/beta 1): biochemical pActivity 8.55
- F2 (coagulation factor II, thrombin): biochemical pActivity 4.22
- PRSS2 (serine protease 2): biochemical pActivity 6.77
- PRSS3 (serine protease 3): biochemical pActivity 6.77
- TPSB2 (tryptase beta 2): inhibitor; covalent
